Gene list: AGS
Species: Homo sapiens
Database: Harmonizome dataset Achilles Cell Line Gene Essentiality Profiles
Set type: cell line
Association: gene-cell line associations by sensitivity of cell line to gene knockdown
Measurement: relative cell proliferation

Increased fitness (351):
MAP2K4, SMAD4, STARD8, VPS11, SSBP2, SOX7, IFNA7, TRPM5, TNPO2, SLC30A1, ZNF473, CUL9, LY75, EBP, ZHX2, NLRP12, USP20, ARL3, SCN11A, SERPINA4, MORC1, MON1B, UQCRQ, SNAPC2, MSANTD2,
ACOX3, ADCK5, ETV1, RARS2, MFHAS1, RNASE6, CCL5, HACL1, CACNG2, CYP3A43, USO1, CCDC146, THPO, RBM15, SYNCRIP, PDE6B, PDAP1, SMAD2, DGKG, CIRSR, SLC28A3, TRPV5, PLCZ1, TLE3, ATP5MC3,
CHEK2P2, SPR, TGFBR1, SLC17A4, PDS5B, IL13, AP1G1, TRAT1, LY75-CD302, SNRPA1, SLC13A1, RIC8B, ST3GAL5, UVRAG, NAPEPLD, LAMP2, MICA, MTMR12, EPHB1, ZNF230, MAP3K21, GPR143, IL27RA, ABCA5, NIT1,
AGPAT3, GABRQ, EED, ADAMDEC1, ADAM17, RNMT, LILRP2, PSEN1, NAA15, SLC4A2, NDUFA2, MDK, CIAO1, DSG4, SLC18B1, CCND3, COX7C, CYC1, GALNT3, CCL26, ZBTB3, ZNF619, ZNF692, PCYOX1, PIK3R2,
SLC26A2, ADAM12, TGFBR2, TLE1, ADAMTSL4, LYZL1, POT1, MBD3, PRDX6, AWAT2, OR2H1, TECTA, CYP11A1, PSKH1, UBXN8, PCDHA10, IFNA10, ATF2, NDUFV2, PHACTR4, PRPSAP2, ANK1, ZNF573, BMP6, H3-4,
XIAP, NPTXR, SLC4A7, ZWILCH, BCL2L2-PABPN1, TGFBR3, VN1R5, NME5, SNX2, ARPIN-AP3S2, YWHAB, DGKA, NES, FLCN, RANBP9, SLC28A2, ATF7, NRDC, BAAT, USP6, ZNF689, CHRNB1, ATP6V1C2, COL14A1, SLC25A23,
JAK3, ZNF461, INTS6, ABCC11, RNPEP, NRAS, PLCB4, RGN, FAM13A, PHLPP1, EGLN1, CHN2, LILRA4, TRIM36, CLCA4, TMEM126B, PCDHA13, SPCS2, IQGAP1, CIITA, UGT2B4, PTRH2, KLK11, IGFBP5, CETP,
OR3A1, KDM3A, G6PC2, RPS6KC1, SSTR2, SEC23A, CSF3, CTSH, TCL1A, BNC2, SRY, TCN2, ARSB, SCN1B, F2RL1, ZNF521, ELMO2, RPH3A, PLSCR1, IL1RAP, PPFIA1, TP53BP1, ACP6, MEF2A, CPPED1,
CD302, PADI3, PRKAA1, TNNC2, CD79A, RING1, IL1RAPL2, ACO1, AMY2B, NUDT7, CTSE, HABP2, GVINP1, CNGB1, GNPNAT1, CBLL1, TNFRSF14, TGFB1I1, ACRBP, PIN1P1, ZNF43, RBP2, DHX29, ALDH1A3, CHRNA1,
KIF5B, PABPN1, PTBP3, DCST1, GK, MRPS28, TBL1XR1, CDH5, NME1, WWTR1, CST11, LIMK2, POM121C, ACAT1, IFIT3, SLC10A1, TRIB3, MTFMT, CBX7, BCL7A, ACSM1, RETSAT, IFNA14, ZCCHC13, ANTXR2,
SERPINB5, PRSS36, GK5, ERCC8, SREBF1, RGS17, AHCTF1, ATP5PO, SSBP4, TRIM25, TMED10, DLL3, PAWR, AMY2A, JOSD1, NFAT5, TGFB2, TGFB1, INHBC, CSF2RA, NAPSA, DBH, RAP2C, HES6, ST8SIA2,
CBS, S100A3, WFDC11, DMRT3, INPP4B, UQCRC1, ZNF529, MAP3K7, FBXL20, WTAP, TCERG1L, SUGT1, ANXA4, HEY2, FADS6, SGPP2, DYNLL1, BRCC3, TAS2R45, HTR4, PTS, PLAGL2, ITGAL, NDUFB4, ZRANB1,
MGP, SLC16A14, SPINK6, SLC5A3, NEK2, OR3A3, DDX3X, ZNF282, GJA5, CERT1, SMG1, KRT3, EPX, ANPEP, BCL7C, LRP6, HSPA14, ENAH, ZNF234, S100B, COTL1, RBBP7, AK3, PMF1, FBXW2,
ARSJ, DCP1B, TMF1, RYR1, CAPN12, PSIP1, HESX1, MYO3B, SLC2A9, AKR1C3, MEX3B, MAPK9, SYNPR, ZNF420, THADA, PLSCR2, UBE2D1, RASGRP3, KIR2DS4, OR51T1, YPEL2, DNAJC16, BCLAF3, OR1S2, ADAM9,
ACACA

Decreased fitness (409):
IARS1, SLC7A5, ARNT, USP2, PIK3R1, KRAS, TNPO1, EPRS1, MMP27, ACTR3, PRKCZ, ZFYVE16, ARPC4, PPA1, PPP1R10, ARHGEF2, POFUT4, PPIE, TNFRSF8, CITED2, DPF2, YAP1, GRIN3A, PI4KAP1, ATG4C,
SMARCC1, DKC1, FERMT1, CCT5, ADORA3, ZNF497, PRKCI, SH3TC1, FAU, ACO2, ACR, POLR2H, GRHL2, ARPC4-TTLL3, INPP5K, GAPDH, ISX, IL9R, PAK2, ZFR, PNPLA5, PI4KA, PCBP1, ACTB, ATF4,
ZNF107, PUF60, MCM2, SMARCB1, RUVBL1, CHST10, NACA4P, APEX1, PREB, CDC42, SRGAP2, DPYD, CHD5, PRDM2, RPAP1, AKT2, MED12, SKIL, CCT2, TUBG1, DDB1, NKX2-2, SLC6A20, ISY1-RAB43, BCL9L,
PRPF38A, GATA4, ACTR2, ISY1, HSPA4, PPP6C, CLASP2, TXNL4A, ALDOA, RHPN2, RREB1, PCDHB11, MYEF2, SMARCA4, ICMT, PFKFB3, PSTPIP2, EIF3E, ADRA1B, UGT2A1, AMDHD1, NDUFA11, LSM7, HOXC11, RPS17,
AP2M1, ADNP, SLC41A1, CUL1, KRTAP10-5, UBL7, TGIF1, TAL1, COL8A1, SNRNP200, TRPM3, LMNA, ARF1, IGBP1P1, DCTN1, OGDH, GRIK3, DNM2, LARS1, CAD, PAFAH1B1, CRADD, SF3B3, TAF2, SLC12A2,
AHR, CWC22, RECQL4, MKX, RAB10, RAD9A, RAD52, VPS28, VARS1, PSMB7, U2SURP, IGFBP4, SP8, HGS, RHEB, SLC25A3, G3BP1, MTOR, DHH, RPS15A, H2BC18, AHCYL1, GABPB1, DUSP22, OR3A2,
ZNF557, GPN3, GNAL, TERF1, UCP3, POLR2K, TSLP, MECP2, ZNF239, IL1B, ZNF22, CNOT7, KCNJ11, OTUD7A, CAMK1, ATP5F1D, KDM3B, LPP, NUP155, BCS1L, PPP1CB, PSMA2, SEM1, BCCIP, PIK3CG,
TSHZ2, UBE2L3, SUPT6H, PPWD1, PI4KAP2, RNASEH2A, KCNE2, POLR2G, ATP1A1, FBXO5, ODC1, UCK2, GTF3A, SLC30A7, PDCD6IP, MYCBP2, USP17L5, POLR2D, ZNF140, PLAU, RFC1, PHKG2, ZNF546, SRBD1, RPRD1A,
RPA3, AKNA, H3C8, DDX17, UBE2J2, CDC34, MYOC, IKZF5, PGAP1, INTS4P1, OC90, MAPK14, FOSL2, KDM4C, RPS18, CAPN11, EIF3I, SERHL, BCL2L1, FOXL2, INTS4P2, ZIM2, FBXO21, KCNT2, TTLL4,
HLA-DQA1, CTSC, MINK1, PFN1, DDX21, UBXN6, CTSD, LSM3, NUP93, FBXW11, LRFN1, CHRD, ZNF484, LPAR2, ZMYM1, SLC6A8, ARPC2, OGT, EGFL7, CSNK2B, SBK1, FUBP3, H2BP1, ADAMTS1, ANK2,
NUCLEOLIN, RFC4, EFTUD2, CDK9, EIF4A3, BIRC5, PPFIA3, IRGC, TCOF1, SYT1, DLAT, PSMD2, OXSM, ATP6V1H, FBN2, ZKSCAN4, PFDN1, FPR3, ARCN1, PLA2G4C, SORCS3, BMP7, NUP160, KIF1B, ZNF45,
NDUFA5, ADGRE3, PIR, BAZ1B, HHEX, SCUBE3, LIN52, LSM6, NCOA3, BRD1, RFX2, INMT, DYNC1H1, RNF213, KATNB1, IMPDH2, PYCR2, PRPF8, PQBP1, LSM2, RRN3, ETFDH, TBL3, PMPCA, IGBP1,
TRIP13, PLCD3, SOS2, SLC26A9, SET, RAC1, ACSS1, AFF1, KLF13, RPS3A, TEAD2, H1-7, DOCK5, STK3, PRDM12, ANP32B, LHX8, RAPGEFL1, CTNNB1, SFTPB, HIBCH, CHERP, CCT6A, BMP2, RAB11FIP3,
IVD, ETV7, SSRP1, BCAP29, RAPGEF4, FOXK1, SNRPF, DARS1, SRCAP, RASL10A, CAPSL, DPP3, FBXO17, DUS1L, RBX1, GPR132, CD200R1, TRPM4, ZNF773, AK8, CKAP5, ADPRHL1, NR2E1, FUBP1, RAX2,
COPZ1, SAFB, IREB2, LBR, CAPN7, ZNF711, FDX1, DTX1, IGFBP1, CASR, EZR, GALNS, TNKS, AGFG1, SSH3, NEK1, EPHA7, SNRPD1, MCTP2, SLC17A2, ZNF117, H2AC12, SNRPB2, ITGA4, MBD6,
NAT10, DEFB1, HTT, ZFP36L1, MAFK, LUZP4, OR2L3, ACVR1, ARL2-SNX15, RAB14, PTPRCAP, AQR, SPATA8, PSMB3, TEX30, ZNF345, SDS, SLC2A5, MELTF, GBX1, NCBP2, RTF1, PRP4K, NXF1, PIK3CA,
BCHE, CHRNA4, BTNL3, PMPCB, SF3A2, H3-5, TRIM41, DLK2, GIT2
